Gene list: PMC8724844-bt-30-1-98-supple2.xlsx-Hallmark pathways-MAFF MAFF
Species: Homo sapiens
Database: Enrichr library Rummagene transcription factors
Study: PMC8724844
Set type: gene sets mined from supplementary tables of open-access papers
Resource: https://rummagene.com/

Genes (49):
- CCND2 (cyclin D2)
- IL13RA1 (interleukin 13 receptor subunit alpha 1)
- CFI (complement factor I)
- FADS1 (fatty acid desaturase 1)
- RSAD2 (radical S-adenosyl methionine domain containing 2)
- IL1B (interleukin 1 beta)
- TXN (thioredoxin)
- EDN1 (endothelin 1)
- RETSAT (retinol saturase)
- SLC27A5 (solute carrier family 27 member 5)
- KIF11 (kinesin family member 11)
- TM7SF2 (transmembrane 7 superfamily member 2)
- PRM2 (protamine 2)
- MYB (MYB proto-oncogene, transcription factor)
- H2AZ1 (H2A.Z variant histone 1)
- IL2RB (interleukin 2 receptor subunit beta)
- FZD5 (frizzled class receptor 5)
- NNT (nicotinamide nucleotide transhydrogenase)
- CDH1 (cadherin 1)
- LDHA (lactate dehydrogenase A)
- GCK (glucokinase)
- CTSS (cathepsin S)
- PTPRM (protein tyrosine phosphatase receptor type M)
- EIF3D (eukaryotic translation initiation factor 3 subunit D)
- MAST3 (microtubule associated serine/threonine kinase 3)
- MXI1 (MAX interactor 1, dimerization protein)
- PREX1 (phosphatidylinositol-3,4,5-trisphosphate dependent Rac exchange factor 1)
- GYPC (glycophorin C (Gerbich blood group))
- NKD1 (NKD inhibitor of Wnt signaling pathway 1)
- ETFB (electron transfer flavoprotein subunit beta)
- SLIT1 (slit guidance ligand 1)
- ITGB2 (integrin subunit beta 2)
- IRF9 (interferon regulatory factor 9)
- VCAN (versican)
- AP3S1 (adaptor related protein complex 3 subunit sigma 1)
- MAP2K3 (mitogen-activated protein kinase kinase 3)
- DDIT3 (DNA damage inducible transcript 3)
- THY1 (Thy-1 cell surface antigen)
- MYOM1 (myomesin 1)
- ASNS (asparagine synthetase (glutamine-hydrolyzing))
- GRPEL1 (GrpE like 1, mitochondrial)
- DECR1 (2,4-dienoyl-CoA reductase 1)
- HSPB8 (heat shock protein family B (small) member 8)
- ZMAT3 (zinc finger matrin-type 3)
- SERPINE1 (serpin family E member 1)
- IFNG (interferon gamma)
- ALAS1 (5'-aminolevulinate synthase 1)
- DDB2 (damage specific DNA binding protein 2)
- SRM (spermidine synthase)
